FAM227A
Homo sapiens, miEAA, miRTarBase mature

microRNAs (43):
- hsa-miR-1200
- hsa-miR-1279
- hsa-miR-1301-5p
- hsa-miR-1343-3p
- hsa-miR-136-3p
- hsa-miR-1976
- hsa-miR-198
- hsa-miR-23a-5p
- hsa-miR-23b-5p
- hsa-miR-302c-5p
- hsa-miR-3143
- hsa-miR-329-5p
- hsa-miR-3934-3p
- hsa-miR-4279
- hsa-miR-431-5p
- hsa-miR-4324
- hsa-miR-4438
- hsa-miR-4446-5p
- hsa-miR-4659a-3p
- hsa-miR-4659b-3p
- hsa-miR-4722-3p
- hsa-miR-4737
- hsa-miR-4793-5p
- hsa-miR-498-5p
- hsa-miR-5007-3p
- hsa-miR-516a-3p
- hsa-miR-516b-3p
- hsa-miR-544b
- hsa-miR-5571-5p
- hsa-miR-6502-5p
- hsa-miR-6504-3p
- hsa-miR-6727-3p
- hsa-miR-6742-3p
- hsa-miR-6747-3p
- hsa-miR-6761-5p
- hsa-miR-6783-3p
- hsa-miR-6807-5p
- hsa-miR-6852-5p
- hsa-miR-6875-3p
- hsa-miR-7151-3p
- hsa-miR-7162-5p
- hsa-miR-7977
- hsa-miR-939-3p
